Organism: Drosophila melanogaster
Source: Gene Ontology annotations
Aspect: biological process
Evidence codes: IMP mutant phenotype; TAS traceable author statement

Genes annotated directly (6):
- pll (pelle): involved in, TAS PMID:14602069
- tub (tube): involved in, TAS PMID:14602069
- N (Notch): involved in, IMP PMID:12569125
- brm (brahma): involved in, TAS PMID:14602069
- Pvf2 (PDGF- and VEGF-related factor 2): involved in, IMP PMID:12446570
- mxc (multi sex combs): involved in, IMP PMID:12454071; IMP PMID:32111032

GO term: hemocyte proliferation
The multiplication or reproduction of hemocytes, resulting in the expansion of the cell population. Hemocytes are blood cells associated with a hemocoel (the cavity containing most of the major organs of the arthropod body) which are involved in defense and clotting of hemolymph, but not involved in transport of oxygen.
Identifier: GO:0035172
Synonyms: arthropod blood cell proliferation
Parent terms: is a immune system process; is a cell population proliferation
